# myelencephalon

Organism: Homo sapiens
Source: TISSUES (Jensen lab), knowledge channel; confidence from 1 to 5
Aspect: BrendaTissueOBO

The posterior part of the developing vertebrate hindbrain or the corresponding part of the adult brain composed of the medulla oblongata.

Genes annotated directly: confidence 4, UniProtKB-RC (7):
- DDX25 (DEAD-box helicase 25)
- MAPK15 (mitogen-activated protein kinase 15)
- MRTFB (myocardin related transcription factor B)
- PHOSPHO1 (phosphoethanolamine/phosphocholine phosphatase 1)
- PRDX5 (peroxiredoxin 5)
- SIRPD (signal regulatory protein delta)
- SNRPD1 (small nuclear ribonucleoprotein D1 polypeptide)

Identifier: BTO:0000758
Parent terms: part of hindbrain
Child terms with annotated genes: medulla oblongata (7)
